Compound: SODIUM NITRITE
Species: Homo sapiens
Database: DSigDB
Evidence: PubChem bioassay activity

Targets (1):
- ALDH1A1 (aldehyde dehydrogenase 1 family member A1): Potency 11.2202 uM
